# L-aspartate transmembrane transport

Organism: Xenopus tropicalis
Source: Gene Ontology annotations
Aspect: biological process
Evidence codes: IBA biological aspect of ancestor

The directed movement of L-aspartate across a membrane by means of some agent such as a transporter or a pore.

Genes annotated directly (2):
- LOC100496635 (excitatory amino acid transporter 2): involved in, IBA
- slc1a2 (solute carrier family 1 member 2): involved in, IBA

Further genes annotated to more specific terms (2):
slc1a3 slc1a5

Identifier: GO:0070778
Parent terms: is a aspartate transmembrane transport; is a L-alpha-amino acid transmembrane transport
Child terms with annotated genes: L-aspartate import across plasma membrane (2)
